Relations of Homo sapiens MELK in curated interaction databases, through Pathway Commons

MELK interacts with AGAP1 (IntAct/BioGRID) [PMID 27173435]; ANKRD34A (IntAct/BioGRID) [PMID 27173435]; ATF2 (BIND) [PMID 15546613]; BABAM1 (IntAct/BioGRID) [PMID 19615732]; BCL2L14 (IntAct) [PMID 17280616]; CALCOCO2 (BioGRID) [PMID 33545068]; CAMK2G (IntAct/BioGRID) [PMID 32707033]; CBY1 (IntAct/BioGRID) [PMID 27173435]; CCNF (BioGRID) [PMID 36114006]; CD79B (IntAct/BioGRID) [PMID 28514442, 33961781]; CDC25B (IntAct/BioGRID/HPRD) [PMID 12400006, 27173435]; CDC42 (BioGRID) [PMID 31871319]; CDC5L (IntAct/BioGRID/HPRD) [PMID 16216881, 20467437]; CDH23 (BioGRID) [PMID 33961781]; CDK16 (IntAct/BioGRID) [PMID 27173435]; CGN (IntAct/BioGRID) [PMID 27173435]; CTAG2 (BioGRID) [PMID 33961781]; CUL3 (BioGRID) [PMID 35563538]; DCLK1 (IntAct/BioGRID) [PMID 27173435]; DENND1A (IntAct/BioGRID) [PMID 27173435]; DENND4C (IntAct/BioGRID) [PMID 27173435]; E2F1 (BIND) [PMID 11799067]; E2F4 (BIND) [PMID 11799067, 15525513, 15782160]; EIF2S1 (HPRD) [PMID 16216881]; EIF4E2 (IntAct/BioGRID) [PMID 27173435].
MELK interacts with EZH2 (BioGRID) [PMID 31434700]; FAM110A (IntAct/BioGRID) [PMID 27173435]; FAM110B (IntAct/BioGRID) [PMID 27173435]; FAM53C (IntAct/BioGRID) [PMID 27173435]; FIBIN (BioGRID) [PMID 33961781]; FKBP5 (BioGRID) [PMID 35271311]; FTL (BioGRID) [PMID 33961781]; GIGYF1 (IntAct/BioGRID) [PMID 27173435]; H1-5 (HPRD) [PMID 16216881]; H2BC21 (IntAct/BioGRID) [PMID 30021884]; HAVCR2 (IntAct/BioGRID) [PMID 28514442, 33961781]; HDAC4 (IntAct/BioGRID) [PMID 27173435]; HNRNPCL2 (BioGRID) [PMID 33961781]; IL13RA2 (IntAct/BioGRID) [PMID 28514442, 33961781]; JUN (BIND) [PMID 15546613]; KCNE3 (BioGRID) [PMID 33961781]; KCTD3 (IntAct/BioGRID) [PMID 27173435]; KIF13B (IntAct/BioGRID) [PMID 27173435]; KSR1 (IntAct/BioGRID) [PMID 27173435]; LIMA1 (IntAct/BioGRID) [PMID 27173435]; LLCFC1 (BioGRID) [PMID 33961781]; LMNB1 (BioGRID/HPRD) [PMID 16216881]; LRFN1 (IntAct/BioGRID) [PMID 27173435]; LRP1 (IntAct/BioGRID) [PMID 32707033]; LY86 (BioGRID) [PMID 33961781].
MELK interacts with MAGEA8 (BioGRID) [PMID 33961781]; MAGI1 (IntAct/BioGRID) [PMID 27173435]; MAPKAP1 (IntAct/BioGRID) [PMID 27173435]; MAPT (BioGRID) [PMID 21985311]; MAST3 (IntAct/BioGRID) [PMID 27173435]; MBP (BioGRID/HPRD) [PMID 16216881]; MECP2 (BIND) [PMID 14633992]; MFAP4 (BioGRID) [PMID 33961781]; MFAP5 (BioGRID) [PMID 33961781]; MKI67 (IntAct/BioGRID) [PMID 26949251]; MLST8 (IntAct/BioGRID) [PMID 26186194, 28514442]; MYC (BioGRID) [PMID 29467282]; NCOR1 (BIND) [PMID 15729358]; NCOR2 (BIND) [PMID 15729358]; P4HA2 (IntAct/BioGRID) [PMID 28514442]; PCDHB6 (BioGRID) [PMID 33961781]; PCDHGA4 (BioGRID) [PMID 33961781]; PCDHGA5 (IntAct/BioGRID) [PMID 28514442, 33961781]; PDGFRA (BioGRID) [PMID 33961781]; PIAS2 (BIND) [PMID 15580267]; PLAUR (IntAct/BioGRID) [PMID 26186194, 28514442, 33961781]; PLEKHA4 (BioGRID) [PMID 31091453]; PNMA2 (BioGRID) [PMID 33961781]; POLR2A (BIND) [PMID 15899964]; PPM1H (IntAct/BioGRID) [PMID 27173435].
MELK interacts with PPP1R8 (HPRD) [PMID 16216881]; PRG2 (BioGRID) [PMID 26186194, 33961781]; PROZ (IntAct/BioGRID) [PMID 28514442, 33961781]; PSMG2 (BioGRID) [PMID 35271311]; PSMG4 (BioGRID) [PMID 35271311]; PTGES3 (BioGRID) [PMID 33961781]; QKI (BioGRID) [PMID 33961781]; RAB3IP (IntAct/BioGRID) [PMID 27173435]; RAC1 (BioGRID) [PMID 31871319]; RAC2 (BioGRID) [PMID 31871319]; RBL2 (BIND) [PMID 15525513]; RC3H1 (BioGRID) [PMID 30209976]; RHOF (BioGRID) [PMID 31871319]; RHPN1 (IntAct/BioGRID) [PMID 28514442, 33961781]; RTKN (IntAct/BioGRID) [PMID 27173435]; RUFY3 (BioGRID) [PMID 33961781]; SCGB2A2 (BioGRID) [PMID 33961781]; SF3B1 (HPRD) [PMID 16216881]; SH3PXD2A (IntAct/BioGRID) [PMID 27173435]; SIPA1L1 (IntAct/BioGRID) [PMID 27173435]; SNX21 (IntAct/BioGRID) [PMID 28514442, 33961781]; SPACA1 (IntAct/BioGRID) [PMID 26186194, 28514442, 33961781]; SRGAP2 (IntAct/BioGRID) [PMID 27173435]; SRSF12 (IntAct/BioGRID) [PMID 27173435]; STK16 (IntAct) [PMID 17353931].
MELK interacts with SYDE1 (IntAct/BioGRID) [PMID 27173435]; TAF1 (BIND) [PMID 15899964]; TAX1BP1 (BioGRID) [PMID 33545068]; TESK2 (IntAct/BioGRID) [PMID 27173435]; TNFSF14 (BioGRID) [PMID 33961781]; TRIM67 (BioGRID) [PMID 36215168]; TUBB4B (BioGRID) [PMID 33961781]; USP21 (IntAct/BioGRID) [PMID 27173435]; YWHAB (IntAct/BioGRID) [PMID 35271311, 36931259]; YWHAE (IntAct/BioGRID) [PMID 35271311, 36931259]; YWHAG (IntAct/BioGRID) [PMID 35271311, 36931259]; YWHAH (IntAct/BioGRID) [PMID 35271311, 36931259]; YWHAQ (IntAct/BioGRID) [PMID 35271311, 36931259]; YWHAZ (IntAct/BioGRID) [PMID 35271311, 36931259]; ZBTB21 (IntAct/BioGRID) [PMID 27173435]; ZNF622 (BioGRID/HPRD) [PMID 11802789]; ZNF638 (IntAct/BioGRID) [PMID 27173435]; ZNG1A (IntAct/BioGRID) [PMID 26186194, 28514442, 33961781].